# Digestion Of Dietary Carbohydrate

Organism: Homo sapiens
Source: Enrichr library Reactome Pathways 2024
Set type: genes taking part in a curated pathway
Resource: https://reactome.org/download-data

Genes (9):
AMY1A, AMY2A, AMY2B, CHIA, CHIT1, LCT, MGAM, SI, TREH
